microRNA set: ZCCHC2
Species: Homo sapiens
Database: miEAA, miRTarBase mature

microRNAs (53):
hsa-let-7a-2-3p, hsa-let-7g-3p, hsa-miR-101-3p, hsa-miR-122-5p, hsa-miR-1236-3p, hsa-miR-130a-5p, hsa-miR-140-5p, hsa-miR-144-3p, hsa-miR-148b-3p, hsa-miR-16-1-3p, hsa-miR-202-5p, hsa-miR-203b-5p, hsa-miR-23a-3p, hsa-miR-23b-3p, hsa-miR-23c, hsa-miR-3164, hsa-miR-3183, hsa-miR-340-5p, hsa-miR-3609, hsa-miR-374a-5p, hsa-miR-374b-5p, hsa-miR-4436b-5p, hsa-miR-4460, hsa-miR-4528, hsa-miR-4723-3p,
hsa-miR-4778-3p, hsa-miR-4803, hsa-miR-548ah-5p, hsa-miR-548av-3p, hsa-miR-548az-5p, hsa-miR-548g-3p, hsa-miR-548n, hsa-miR-548t-5p, hsa-miR-551b-5p, hsa-miR-5696, hsa-miR-579-3p, hsa-miR-617, hsa-miR-6505-3p, hsa-miR-6509-3p, hsa-miR-6515-3p, hsa-miR-664b-3p, hsa-miR-6718-5p, hsa-miR-6769b-3p, hsa-miR-6780a-3p, hsa-miR-6817-3p, hsa-miR-6820-3p, hsa-miR-6873-3p, hsa-miR-6875-3p, hsa-miR-6881-3p, hsa-miR-7110-3p,
hsa-miR-7111-3p, hsa-miR-875-5p, hsa-miR-92a-3p
